Gene set: GOBP_NUCLEAR_MEMBRANE_REASSEMBLY
Species: Homo sapiens
Database: MSigDB 2026.2.Hs, GO biological process
Description: nuclear membrane reassembly
Exact source: GO:0031468

Members (23):
ANKLE2, BANF1, BROX, CHMP1A, CHMP1B, CHMP2A, CHMP2B, CHMP3, CHMP4A, CHMP4B, CHMP4BP1, CHMP4C, CHMP5, CHMP6, CHMP7, RCC1, REEP3, REEP4, SIRT2, SPAST, UBE2I, VPS4A, VPS4B
